Acanthopagrus schlegelii: curated Gene Ontology annotations
Source: UniProt-GOA
Evidence codes: EXP inferred from experiment; IDA direct assay; ISS sequence or structural similarity

Golgi membrane (cellular component, GO:0000139)
- aldh7a1 (Alpha-aminoadipic semialdehyde dehydrogenase): is active in, ISS

cytoskeleton (cellular component, GO:0005856)
- Q6RUV6 (Beta actin): located in, ISS

cytosol (cellular component, GO:0005829)
- aldh7a1: located in, ISS

dense body (cellular component, GO:0097433)
- Q6RUV6: located in, ISS

focal adhesion (cellular component, GO:0005925)
- Q6RUV6: located in, ISS

plasma membrane (cellular component, GO:0005886)
- Q6RUV6: located in, ISS
- aldh7a1: is active in, ISS

aldehyde metabolic process (biological process, GO:0006081)
- aldh7a1: involved in, IDA PMID:11959129

energy homeostasis (biological process, GO:0097009)
- aldh7a1: involved in, ISS

negative regulation of Golgi to plasma membrane protein transport (biological process, GO:0042997)
- aldh7a1: involved in, ISS

negative regulation of endosome to plasma membrane protein transport (biological process, GO:1905750)
- aldh7a1: involved in, ISS

negative regulation of ferroptosis (biological process, GO:0110076)
- aldh7a1: involved in, ISS

L-aminoadipate-semialdehyde dehydrogenase [NAD(P)+] activity (molecular function, GO:0004043)
- aldh7a1: enables, EXP PMID:11959129; enables, ISS

aldehyde dehydrogenase (NAD+) activity (molecular function, GO:0004029)
- aldh7a1: enables, IDA PMID:11959129
